Marden-Walker Syndrome
Homo sapiens, Harmonizome dataset DisGeNET Gene-Disease Associations

Marden-Walker syndrome (MWS) is a malformation syndrome characterized by multiple joint contractures (arthrogryposis), a mask-like face with blepharophimosis, micrognathia, high-arched or cleft palate, low-set ears, decreased muscular bulk, kyphoscoliosis and arachnodactyly. (Orphanet Rare Disease Ontology, Orphanet_2461)

Link: https://www.disgenet.org/browser/0/1/0/C0796033
Set type: disease
Association: gene-disease associations curated from genetic association studies
Measurement: genetic association by data aggregation from genome-wide association and other genetic association studies

Genes (8):
- NLRP3 (NLR family pyrin domain containing 3)
- PIEZO2 (piezo type mechanosensitive ion channel component 2)
- CHST14 (carbohydrate sulfotransferase 14)
- NHERF2 (NHERF family PDZ scaffold protein 2)
- SCAF11 (SR-related CTD associated factor 11)
- RET (ret proto-oncogene)
- ZEB2 (zinc finger E-box binding homeobox 2)
- GEMIN2 (gem nuclear organelle associated protein 2)
